Gene set: cellular protein complex assembly (GO:0043623)
Species: Danio rerio
Database: FishEnrichr library GO Biological Process 2018
Set type: genes annotated to a Gene Ontology biological process

Genes (51):
- caly (calcyon neuron specific vesicular protein)
- cand1 (cullin associated and neddylation dissociated 1)
- cand2 (cullin associated and neddylation dissociated 2 (putative))
- ccdc39 (coiled-coil domain 39 molecular ruler complex subunit)
- ccdc40 (coiled-coil domain 40 molecular ruler complex subunit)
- clta (clathrin, light chain A)
- cltb (clathrin, light chain B)
- cog4 (component of oligomeric golgi complex 4)
- cox7a1 (cytochrome c oxidase subunit 7A1)
- cox7a2a (cytochrome c oxidase subunit 7A2a)
- cox7a2b (cytochrome c oxidase subunit 7A2b)
- cox7a2l (cytochrome c oxidase subunit 7A2 like)
- dnaaf2 (dynein axonemal assembly factor 2)
- dnaaf3 (dynein axonemal assembly factor 3)
- eif4ba (eukaryotic translation initiation factor 4Ba)
- fcho1 (FCH and mu domain containing endocytic adaptor 1)
- fcho2 (FCH and mu domain containing endocytic adaptor 2)
- hip1 (huntingtin interacting protein 1)
- hip1rb (huntingtin interacting protein 1 related b)
- ndufaf1 (NADH:ubiquinone oxidoreductase complex assembly factor 1)
- nup107 (nucleoporin 107)
- pfdn6 (prefoldin subunit 6)
- pomp (proteasome maturation protein)
- psmd13 (proteasome 26S subunit, non-ATPase 13)
- psmd4a (proteasome 26S subunit ubiquitin receptor, non-ATPase 4a)
- psmd4b (proteasome 26S subunit ubiquitin receptor, non-ATPase 4b)
- ptges3a (prostaglandin E synthase 3a (cytosolic))
- ptges3b (prostaglandin E synthase 3b (cytosolic))
- sept2
- septin10 (septin 10)
- septin12 (septin 12)
- septin15 (septin 15)
- septin3 (septin 3)
- septin4a (septin 4a)
- septin5a (septin 5a)
- septin6 (septin 6)
- septin7b (septin 7b)
- septin8a (septin 8a)
- septin8b (septin 8b)
- septin9a (septin 9a)
- septin9b (septin 9b)
- sgip1a (SH3GL interacting endocytic adaptor 1a)
- sgip1b (SH3GL interacting endocytic adaptor 1b)
- si:ch211-131k2
- si:ch211-285c6
- si:ch73-170d6
- si:dkey-201l21
- tomm20b (translocase of outer mitochondrial membrane 20b)
- vbp1 (von Hippel-Lindau binding protein 1)
- zgc:172075 (zgc:172075)
- zgc:195077 (zgc:195077)
